Organism: Homo sapiens
Source: GenCC gene-disease validity submissions

Genes (1):
- TREX1 (three prime repair exonuclease 1): strong (autosomal dominant, Genomics England PanelApp); strong (autosomal dominant, Labcorp Genetics (formerly Invitae)) PMID:2019956 PMID:17357087; strong (autosomal dominant, PanelApp Australia) PMID:21937424

Disease: chilblain lupus 1
Identifier: MONDO:0012500
